Disease: lesion of sciatic nerve
Species: Xenopus tropicalis
Database: Alliance of Genome Resources disease annotations
Identifier: DOID:12528
Synonyms: sciatic nerve lesion; sciatic nerve lesions
Parent terms: is a mononeuritis of lower limb
Child terms with annotated genes: sciatic neuropathy (129)
Evidence codes: IEA electronic annotation

Associated genes (5):
- bag1 (BAG cochaperone 1): marker via orthology, IEA based on Bag1 (Rno)
- ca3 (carbonic anhydrase III): marker via orthology, IEA based on Ca3 (Rno)
- rgs4 (regulator of G-protein signaling 4): marker via orthology, IEA based on Rgs4 (Rno)
- sox2 (SRY-box 2): marker via orthology, IEA based on Sox2 (Rno)
- src (SRC proto-oncogene, non-receptor tyrosine kinase): marker via orthology, IEA based on Src (Rno)

Further genes annotated to more specific terms (129):
casp7, il1b, agt, jam3, sigmar1, casp1, jak1, il10, grin1, mtor, gfra1, ngfr, rangap1, rpsa, LOC108646250, LOC100493121, oprm1, nlgn2, cat.2, serpinf1, LOC101734099, fas, abcc9, kcnj11, jun,
lrp1, LOC100495212, mag, plat, nos1ap, LOC100492134, bdkrb2, nlgn3, gpx3, nf1, rgma, mc4r, crh.2, gfra3, capn2, cdkn1b, capn1, ccl5, gch1, slc17a8, LOC100497914, LOC108644500, bloc1s2, LOC100497762, fgfr1,
LOC105946938, ranbp1, kars1, casp10, pmp22, ptafr, fubp1, cav1, mmp9.2, grin2b, crh, slc17a7, nfkbia, nrg1, elavl4, ptn, il6, nts, nefm, hmgb1, gsk3b, creb1, myh3, ran, cat.3,
LOC100491968, gdnf, myh7l, crlf2, cacna1h, pdgfrb, ppargc1a, mpz, cacna1i, kcnc4, amigo3, LOC100492966, casp3.2, oprl1, dbn1, hrh3, kcnj8, timp3, fto, pdgfra, map2, casp8, bdnf, hgf, sod1,
nefh, pcna, cyp17a1, akap12, LOC100494743, LOC100494903, snw1, cers2, rchy1, cat, serpine1, cyp11a1, trpv1, apoa1, c3, lamp2, pcsk5, cnr2, apoe, qars1, myh13, crcp, tnf, XB5857568, il6r,
gc, hmox1, tnfrsf1a, nefl
